Organism: Gallus gallus
Source: Gene Ontology annotations
Aspect: biological process
Evidence codes: IEA electronic annotation

Genes annotated directly (1):
- ABCA2 (ATP binding cassette subfamily A member 2): involved in, IEA

GO term: negative regulation of sphingolipid biosynthetic process
Any process that decreases the rate, frequency or extent of sphingolipid biosynthesis. Sphingolipid biosynthesis is the chemical reactions and pathways resulting in the formation of sphingolipids, any of a class of lipids containing the long-chain amine diol sphingosine or a closely related base (a sphingoid).
Identifier: GO:0090155
Parent terms: is a negative regulation of lipid biosynthetic process; is a regulation of sphingolipid biosynthetic process
Regulates: negatively regulates sphingolipid biosynthetic process
